# T47D

Organism: Homo sapiens
Source: Harmonizome dataset CCLE Cell Line Gene Mutation Profiles
Set type: cell line
Association: gene-cell line associations by mutation of gene in cell line
Measurement: gene mutation by hybrid capture sequencing

Genes (73):
NCOA3 CSF1R ADAM28 SPEN TMEM123 PLCG2 CLTCL1 NUTM1 TP63 PIK3C2G PIK3C2A MAP3K1 MECOM PRKCA PRKDC ALPK2 AKAP12 TP53 FN1 HERC2 PRKD3 CNTN6 SCYL3 FLI1 HSP90B1
RECQL4 NUP214 MSH3 NCAM1 BCR ARID1A GRIK1 PDGFRA ACACA PIK3CA CXCL12 HIF1A PDE4DIP NR1H2 TRPS1 MCM3AP-AS1 NR3C1 NPR1 CDK18 MAP3K14 VEGFC KLK7 STK31 TRIM33 ADGRG4
DNAH8 ACVR1 ILK FBN2 ITPR2 ADAM17 GUCY2C MAML3 GRIA3 NPM1 EPHA6 SCD CDK11B CMC4 AFDN CTBP2 CEP43 GLI1 ADCK1 EPS15 PAX3 CACNB2 KMT2C
